Organism: Schizosaccharomyces pombe
Source: Gene Ontology annotations
Aspect: cellular component
Evidence codes: IBA biological aspect of ancestor; IEA electronic annotation; ISO sequence orthology

Genes annotated directly (2):
- pfd1: part of, IEA; ISO
- pfd2: part of, IEA; ISO; IBA

Genes annotated directly: part of, IEA; IBA (4):
pfd4 pfd3 pfd6 pfd5

GO term: prefoldin complex
A multisubunit chaperone that is capable of delivering unfolded proteins to cytosolic chaperonin, which it acts as a cofactor for. In humans, the complex is a heterohexamer of two PFD-alpha and four PFD-beta type subunits. In Saccharomyces cerevisiae, it also acts in the nucleus to regulate the rate of elongation by RNA polymerase II via a direct effect on histone dynamics.
Identifier: GO:0016272
Parent terms: is a protein-containing complex
